Disease: rhabdoid tumor predisposition syndrome 1
Species: Xenopus laevis
Database: Alliance of Genome Resources disease annotations
Description: A rhabdoid tumor predisposition syndrome that has material basis in heterozygous germline mutation in the SMARCB1 gene on chromosome 22q11.
Identifier: DOID:0070618
Synonyms: Brain Tumor, Posterior Fossa, of Infancy, Familial; RTPS1
Parent terms: is a rhabdoid tumor predisposition syndrome
Evidence codes: IEA electronic annotation

Associated genes (2):
- smarcb1.L (SWI/SNF related BAF chromatin remodeling complex subunit B1 L homeolog): implicated via orthology, IEA based on SMARCB1 (Hsa)
- smarcb1.S (SWI/SNF related BAF chromatin remodeling complex subunit B1 S homeolog): implicated via orthology, IEA based on SMARCB1 (Hsa)
